Organism: Xenopus laevis
Source: Gene Ontology annotations
Aspect: cellular component
Evidence codes: IDA direct assay; IEA electronic annotation; ISS sequence or structural similarity

Genes annotated directly (5):
- lnpk.L (lunapark, ER junction formation factor L homeolog): located in, ISS; IEA
- atl2.L (atlastin GTPase 2 L homeolog): located in, IDA PMID:27619977; IEA
- atl3.L (atlastin GTPase 3 L homeolog): located in, IEA
- lnpk.S (lunapark, ER junction formation factor S homeolog): located in, IEA
- atl2.S (atlastin GTPase 2 S homeolog): located in, IEA

GO term: endoplasmic reticulum tubular network membrane
The membrane of the endoplasmic reticulum tubular network.
Identifier: GO:0098826
Parent terms: is a endoplasmic reticulum membrane; part of endoplasmic reticulum tubular network
